Atrophic Endometrium
Homo sapiens, Harmonizome dataset DisGeNET Gene-Phenotype Associations

Link: https://www.disgenet.org/browser/0/1/0/C0334192
Set type: phenotype
Association: gene-phenotype associations curated from genetic association studies
Measurement: genetic association by data aggregation from genome-wide association and other genetic association studies

Genes (13):
- CD24 (CD24 molecule)
- CTNNB1 (catenin beta 1)
- ERBB2 (erb-b2 receptor tyrosine kinase 2)
- ETV5 (ETS variant transcription factor 5)
- FHIT (fragile histidine triad diadenosine triphosphatase)
- IGF1 (insulin like growth factor 1)
- KDR (kinase insert domain receptor)
- KRAS (KRas proto-oncogene, GTPase)
- PAX2 (paired box 2)
- PROM1 (prominin 1)
- SLC2A1 (solute carrier family 2 member 1)
- TGFB1 (transforming growth factor beta 1)
- TP53 (tumor protein p53)
